Gene list: invadopodium
Species: Homo sapiens
Database: Harmonizome dataset COMPARTMENTS Text-mining Protein Localization Evidence Scores
Description: A cell projection that emerges from the ECM-facing surface of a cell, is enriched in actin and associated cytoskeletal proteins, and displays localized proteolytic activity toward the substrate. (Gene Ontology, GO_0071437)
Set type: cellular component
Association: protein-cellular component associations from automated text-mining of biomedical literature
Measurement: association by text-mining

Genes (146):
CTTN SH3PXD2B SH3PXD2A FAP SRC MMP14 ASAP1 NCK1 MMP2 WASL IGF2BP1 AFAP1L1 CDC42 MAPK4 MMP9 ABL2 RAC3 RAC1 TRIP10 NOXA1 PXN PALLD SYNJ2 RAB40B ARHGEF28
ZFYVE21 FNBP1 WAS NSMAF ARHGEF5 NOX1 ARF6 FSCN1 ASAP3 DUOX1 STX12 ADAMTS1 LAMTOR1 LOX NOXO1 CSK EGFR ARAP3 SPATA13 RCC2 INPPL1 LPAR4 DCC CD44 RLN2
CAV1 GMPR AMOTL2 DPP4 CALD1 ADAMTS3 FN1 RALBP1 WASH7P WASH6P ADAM12 WASHC1 TM4SF5 MMP7 ABI1 DNM2 TIMP2 MYO10 AKT1 ADAMTS4 LAMB1 LMLN HBEGF BATF EXOC7
PLEK CDCP1 GAB1 MMP25 LPAR1 IGF2 FGD1 HDAC6 WASF3 NRAS MMP13 VCL TWIST1 ARHGAP35 CORO1C VAMP7 GRB2 CDKN2A PACSIN2 CSF1 PTEN APBB1IP DECR1 MAPK7 DUOX2
AKR1C4 PIK3R2 MMP19 SVIL PODXL VASP WDR1 NCK2 ERBB2 FHOD1 BTG2 EREG TACSTD2 FLII DAAM1 KRAS NOX3 NEDD9 RALB BSG MMP1 PKN1 CRK SMAD4 VAV3
PTK7 RAPH1 SSH1 ARF5 HMMR VAMP4 TIMP4 AMPH NHERF1 TNS1 ERBB3 SERPINB2 PARVA VANGL2 SNAP23 RAP1B S100P PPFIA1 VAV1 EPGN LGMN
